# Multifunctional anion exchangers

Organism: Rattus norvegicus
Source: Reactome, Enrichment Map gene sets
Note: members projected from human orthologs

Genes (9):
Slc26a1 Slc26a11 Slc26a2 Slc26a3 Slc26a4 Slc26a6 Slc26a7 Slc26a9 Slc5a12

Identifier: 10185543
